Organism: Homo sapiens
Source: Harmonizome dataset GO Biological Process Annotations 2015
Set type: biological process

Genes (20):
CAPRIN1 LPAR1 GPRASP3 CAPRIN2 PSEN1 IL2 SHANK1 PAK3 LRP8 CUX2 RELN CAMK1 SHANK3 CPEB3 NEURL1 PALM ITPKA APOE NLGN1 CAMK2B

Set: positive regulation of dendritic spine development
Any process that increases the rate, frequency, or extent of dendritic spine development, the process whose specific outcome is the progression of the dendritic spine over time, from its formation to the mature structure. (Gene Ontology, GO_0060999)
Link: http://amigo.geneontology.org/amigo/term/GO:0060999
